gga-miR-12235-5p
Gallus gallus, miRDB v6.0

Method: targets predicted by MirTarget, scored from 50 to 100; a score above 80 is most likely real

Predicted targets, score 80 to 90 (116):
AASS ABCB9 ADAMDEC1 ADD2 AEBP1 AMPD3 ANXA11 AOX2 ASCC2 ASIC1 BCL7A BIK BMP7 BPTF CABIN1 CAMK1D CASP2 CCDC85C CEP128 CEP97 CLIC6 CMC4 COL4A1 COX10 COX18
CRYBA1 CST7 DHCR24 DNAJC16 DUSP7 ELP3 ERAP1 ERBIN ESRP1 FIGN FOXN1 FSTL4 FUBP3 GATA4 GPC5 HAPLN1 HSF5 IFT70A IPO9 ISOC1 KICS2 KLF13 KLHL15 KLHL18 LATS2
LCORL LCP2 LOC428244 MAFF MAN2A1 MCU MFSD2B MLLT3 MYO7B NAA16 NABP1 NEO1 NFASC NFATC2 NOD1 NRF1 NRG1 NTAN1 PAPPA PASD1 PCBP3 PHF19 PIH1D2 PIK3CB PITPNM2
PLPPR1 POC1B PRKD1 PTPN3 RAB11FIP4 RANBP3L RFLNA RGS5 RNF165 RNF32 SCNN1D SGCB SH3BGRL SLC12A2 SLC12A9 SLC25A26 SLC4A10 SMYD3 SPAG6 SPATS2L SPPL3 SPRY4 SSR1 STXBP1 SULF1
SVOPL SYTL5 TACR2 TADA2B TCTN1 THEMIS2 TNKS1BP1 UBXN7 UHRF1BP1L UNCX VASH2 VNN2 WDR12 YAF2 ZC2HC1C ZNF609

Predicted targets, score 90 to 100 (221):
ABCC9, ACSL5, ADAMTS19, AGFG1, AJAP1, ANAPC10, ANKLE2, ANO3, ARHGAP25, ARHGAP33L2, ARIH1, ASB4, ATP8B3, ATXN1, B4GALT5, BARHL1, BBX, BMP6, BMPER, BRD3, BRSK1, C10orf71, C15ORF40, C6orf89, CAB39L,
CABP7, CACNA1E, CALCA, CALHM2, CAPN5, CAPN6, CAPN7, CBWD1, CCDC191, CCDC9B, CCNO, CDS1, CELF6, CHD7, CHRDL2, CIT, CLCN1, CLDN16, CLVS1, CNGA3, CNTFR, COL8A1, CPM, CREBBP, CREG2,
CS, CSMD2, CTSD, CYTH3, DDHD2, DENND5A, DHRS13, DKK3, DLG2, DNM1, DOC2B, DPP8, DPT, DUSP8, EBAG9, EFR3B, EHBP1, ELFN1, ELFN2, EPB41L5, ERC1, ERGIC3, EYA4, FAM169A, FAM204A,
FAM210B, FAM234B, FAN1, FAXC, FGF12, FHL2, FOXN4, GABRG1, GAREM1, GCG, GDF9, GNAZ, GNG12, GPR87, GRM4, GSK3A, HDAC4, HEY2, HIVEP2, HOXB9, HSD3B1, HSPA12A, IDS, IGF2BP2, IGSF11,
INHBB, INO80D, IQSEC3, IRX4, KANK4, KCND3, KCNS2, KCNT2, KCTD1, KCTD5, KIAA0513, KIF3B, KLF12, KLF7, KPNA1, KSR1, LMOD3, LOC418414, LOC420294, LOC770271, LPP, LRIT2, LRP1B, LRRC66, LRRTM2,
LSM12, LYPD6, LYST, MALSU1, MAN1C1, MAP6, MAPK10, MAPRE2, MARCHF4, MFSD9, MIGA2, MLLT10, MPEG1, MTUS2, MYLK4, NAGPA, NR3C2, NXPH1, PA2G4, PATL1, PCDH10, PCDH7, PDE10A, PEX5L, PKNOX1,
PLN, PLP1, POF1B, PON1, POU3F3, PRDM11, RAB3C, RAB6A, RAB7A, RALY, RANBP10, RBFOX3, RC3H2, RD3, RET, RNF44, RPH3AL, SCD, SCN5A, SCN8A, SEMA5B, SENP6, SENP8, SH2D2A, SIN3A,
SKI, SLC19A3, SLC38A2, SLC4A4, SLC4A5, SLC6A1, SLC8A3, SLC9A9, SORBS1, SORBS2, SORCS3, SP1, SPTB, SRF, STXBP5, SYN3, SYT2, SYT9, TCF7L2, TENT5A, TGFBR2L, TMC1, TMCC2, TMEM178B, TMEM201,
TMEM52B, TNFSF4, TNS1, TPBG, TPPP, TRAF2, TRIM67, TUBG1, TWIST2, UBFD1, UHRF1, UNC5D, VGLL3, VSNL1, WNT5B, XKR4, ZBTB20, ZFX, ZMIZ1, ZNF536, ZNF827

Transcript models since retired from RefSeq, score 80 or more (365):
NM_204601, NM_204666, XM_003640755, XM_003643835, XM_004934926, XM_004935074, XM_004935235, XM_004935236, XM_004935336, XM_004935734, XM_004935737, XM_004935738, XM_004935790, XM_004935875, XM_004935896, XM_004935980, XM_004935981, XM_004935987, XM_004936508, XM_004937931, XM_004938271, XM_004938282, XM_004938514, XM_004939926, XM_004945280,
XM_004945282, XM_004945565, XM_004945799, XM_004945829, XM_004945994, XM_004946265, XM_004946457, XM_004946702, XM_004946704, XM_004947259, XM_004947466, XM_004949386, XM_015275311, XM_015275439, XM_015275602, XM_015275640, XM_015275651, XM_015275891, XM_015275962, XM_015275963, XM_015275967, XM_015276099, XM_015276101, XM_015276345, XM_015276349,
XM_015276350, XM_015276405, XM_015276406, XM_015276407, XM_015276408, XM_015276409, XM_015276629, XM_015276750, XM_015276761, XM_015276908, XM_015276909, XM_015276910, XM_015277123, XM_015277124, XM_015277246, XM_015277294, XM_015277606, XM_015277608, XM_015277610, XM_015277691, XM_015277822, XM_015277823, XM_015277824, XM_015277926, XM_015277927,
XM_015277928, XM_015278643, XM_015278655, XM_015278819, XM_015278828, XM_015279053, XM_015279063, XM_015279527, XM_015279819, XM_015279914, XM_015280086, XM_015280152, XM_015280154, XM_015280157, XM_015280165, XM_015280166, XM_015280167, XM_015280168, XM_015280169, XM_015280175, XM_015280177, XM_015280178, XM_015280179, XM_015280180, XM_015280182,
XM_015280293, XM_015280597, XM_015280948, XM_015281090, XM_015281092, XM_015281327, XM_015281331, XM_015281390, XM_015281735, XM_015281736, XM_015282021, XM_015282324, XM_015282589, XM_015282590, XM_015282608, XM_015283013, XM_015283299, XM_015283534, XM_015283863, XM_015283865, XM_015283874, XM_015283877, XM_015283878, XM_015283879, XM_015284016,
XM_015284022, XM_015284023, XM_015284024, XM_015284025, XM_015284027, XM_015284028, XM_015284029, XM_015284030, XM_015284031, XM_015284032, XM_015284033, XM_015284034, XM_015284035, XM_015284037, XM_015284038, XM_015284039, XM_015284040, XM_015284041, XM_015284042, XM_015284043, XM_015284116, XM_015284199, XM_015284200, XM_015284730, XM_015284736,
XM_015284737, XM_015284755, XM_015285438, XM_015285439, XM_015285570, XM_015285571, XM_015285572, XM_015285573, XM_015285574, XM_015285575, XM_015285576, XM_015285577, XM_015285578, XM_015285579, XM_015285580, XM_015285581, XM_015285582, XM_015285583, XM_015285584, XM_015285585, XM_015285587, XM_015285588, XM_015285589, XM_015285591, XM_015285595,
XM_015285597, XM_015285598, XM_015285599, XM_015285953, XM_015286095, XM_015286423, XM_015286601, XM_015286602, XM_015286603, XM_015286604, XM_015286605, XM_015286606, XM_015286609, XM_015286758, XM_015286786, XM_015286793, XM_015286800, XM_015287191, XM_015287192, XM_015287193, XM_015287282, XM_015288228, XM_015288288, XM_015288290, XM_015288333,
XM_015288338, XM_015288343, XM_015288470, XM_015288471, XM_015288472, XM_015288473, XM_015288475, XM_015288476, XM_015288477, XM_015288478, XM_015288480, XM_015288481, XM_015288482, XM_015288484, XM_015288485, XM_015288486, XM_015288487, XM_015288488, XM_015288489, XM_015288490, XM_015288491, XM_015288492, XM_015288493, XM_015288494, XM_015288495,
XM_015288496, XM_015288497, XM_015288498, XM_015288499, XM_015288500, XM_015288504, XM_015288508, XM_015288509, XM_015288510, XM_015288511, XM_015288514, XM_015288515, XM_015288518, XM_015288520, XM_015288548, XM_015288554, XM_015288555, XM_015288556, XM_015289087, XM_015289088, XM_015289089, XM_015289090, XM_015289091, XM_015289096, XM_015289359,
XM_015289726, XM_015289788, XM_015289870, XM_015289871, XM_015290030, XM_015290031, XM_015290033, XM_015290136, XM_015290139, XM_015290140, XM_015290143, XM_015290144, XM_015290145, XM_015290147, XM_015290241, XM_015290476, XM_015290479, XM_015290480, XM_015291435, XM_015291436, XM_015291438, XM_015291439, XM_015291440, XM_015291564, XM_015291572,
XM_015291576, XM_015291577, XM_015291583, XM_015291593, XM_015292012, XM_015292027, XM_015292484, XM_015292485, XM_015292486, XM_015292487, XM_015292489, XM_015292490, XM_015292530, XM_015292642, XM_015293112, XM_015293213, XM_015293599, XM_015293618, XM_015293981, XM_015293990, XM_015293994, XM_015294037, XM_015294299, XM_015294726, XM_015294773,
XM_015294906, XM_015294907, XM_015294910, XM_015294913, XM_015295584, XM_015295585, XM_015295586, XM_015295587, XM_015295588, XM_015295590, XM_015295591, XM_015295593, XM_015295615, XM_015295616, XM_015295617, XM_015295618, XM_015295973, XM_015295976, XM_015295979, XM_015295982, XM_015296119, XM_015296149, XM_015296417, XM_015297008, XM_015297011,
XM_015297071, XM_015297072, XM_015297152, XM_015297153, XM_015297154, XM_015297371, XM_015297420, XM_015297461, XM_015298875, XM_015298876, XM_015298877, XM_015298878, XM_015298896, XM_015298904, XM_015298905, XM_015298907, XM_015298908, XM_015298909, XM_015298910, XM_015298911, XM_015298912, XM_015298990, XM_015299089, XM_015299090, XM_015300161,
XM_015300258, XM_015300259, XM_015300488, XM_015300549, XM_015300914, XM_015300937, XM_015301457, XM_015301620, XM_415406, XM_416924, XM_418978, XM_419735, XM_420019, XM_421655, XM_425086
